# DBP (D-box binding PAR bZIP transcription factor)

Organism: Homo sapiens
Source: ChEA3 tissue library, retina
Content: genes co-expressed with the factor in samples of this tissue

Co-expressed genes (300):
PAQR4, SLC38A3, CHCHD10, BSCL2, B4GAT1, GRINA, SLC25A4, PNMA8B, ALKBH7, OSBP2, GLS2, ST3GAL5, WDTC1, VAT1L, ROGDI, SPRYD3, COX17, ZER1, SNRPN, PLEKHB1, ATP6V0B, TECR, NUDT16L1, AP3S2, PPM1H,
CDIP1, ABHD8, TMCC2, ATP5ME, GNAZ, ZMYND12, USP11, LIN7A, SPAG7, WBP2, DDRGK1, APOE, PNMA6A, COX5B, SNCB, RAB4B, BRD3OS, CLCNKA, MAP1LC3A, DRD4, PCP4, NAA38, DTNBP1, SPACA9, TOM1L2,
PINK1, RHBDD2, AK1, TECPR2, IDH3G, PLA2G5, NR1D1, MYL4, OSCP1, FBXW4, CPNE6, KAT5, ASB13, PPP1R3F, MORN5, LIN7B, SLC22A17, ASPDH, ATP6V0E2, TCEA2, PEBP4, PDXP, TMEM25, REEP6, NAPA,
SPEF1, SLC46A3, CIPC, TMEM175, BORCS6, MARCHF2, SLC13A2, ARR3, PCSK1N, AMACR, HCN1, PRKCZ, SYNGR1, PDE6G, ESPN, INAFM1, DYNC1I1, ZFR2, ADIPOR1, TCEAL6, WNK2, LRRC73, CD99L2, LRTM1, NECAB3,
SLC32A1, RTBDN, NDUFA6, LAPTM4B, MT3, COX14, ABHD14A, DHPS, MAP4K1, RCAN2, ATP6V0A1, GPR137B, PHYHD1, RGS9BP, TFPT, RANGRF, VOPP1, SLC45A1, NDUFS7, C1orf122, LRRC14B, CALY, PEX39, PPP1R7, BACC1,
MXRA7, SMIM45, RGR, GTPBP1, CERS4, KCNJ4, SCAMP5, TMEM38A, SYNDIG1L, LHPP, TAFA3, CLSTN1, RASGRF1, CFC1, SEC14L2, NRTN, SMDT1, RDH8, PACSIN1, GPR158, LRRC23, ZSCAN18, GBA2, SLC45A4, ARL3,
GUCA1C, CA11, TEF, MARCHF9, SH3GL2, AMIGO1, GARIN5A, ALDOC, ABHD10, UBE2QL1, LDHD, MRPL54, USP2, SYCE3, LYNX1, OPN1LW, ALPL, VPS11, MCF2, RTN4RL1, PRDX2, CX3CL1, VDAC1, RP11-1134I14.4, SLC16A11,
IQSEC3, REEP2, VPREB3, RP11-454P7.3, POLR2I, C1QL2, MAPK3, SMIM29, LRRC24, DEDD2, YJU2, RDH12, COX4I1, EIF4E1B, GRM1, PRKAR1B, UQCR10, CABP4, PIGH, NEBL, COG7, SLC25A42, ENPP5, CHMP2A, ARID5A,
PTPRN, DYM, FBXO36, ANKRD33, IDI2, SPINK4, TRAC, NDUFA3, FAIM2, SLC6A1, IFT22, GPR108, GOT1, GLB1L2, SLC25A11, NEURL1, ATP6V0C, COXFA4, BCAN, NDUFB9, ZNF385A, TBC1D17, ADRB1, MRPL57, APBB1,
GOT2, COPS7A, SLC24A2, GABRR1, HLF, BBOF1, ATP6V1F, MEF2C, AGPAT3, ZNF467, ARHGAP4, KIF9, SAXO5, GRTP1, DHRS11, ST3GAL3, SELENOK, DRD1, GMNC, NRN1L, SLC24A1, ACHE, SPOCK2, NDUFS8, SOX15,
NOC2LP1, IFI27L2, CYGB, PCBP3, STK35, ENO2, NCDN, MTCL1, COX7A1, CDC42EP4, AP1B1, ATP2B2, LBHD1, MLST8, PKIG, TMEM138, SNAP25, GABARAPL2, SHROOM2, ABHD6, CHRNA2, DMRTC1B, DNAL4, GNAT1, RAB3A,
PVALB, ARSG, AGT, GPI, HR, GOLGA2P1, RPP25, C15orf61, OR13J1, ATG13, NDUFB7, LGALSL, DSCAML1, PHYH, AFF1, UQCRQ, SYNGR3, OPN1MW3, ATP6V1E1, AANAT, BEX5, AIP, CLMB, MAP7D2, GABRD
